Organism: Homo sapiens
Source: miEAA, miRTarBase mature

microRNAs (25):
hsa-miR-6506-5p hsa-miR-619-5p hsa-miR-3614-3p hsa-miR-193b-3p hsa-miR-5697 hsa-miR-6752-3p hsa-miR-5089-5p hsa-miR-562 hsa-miR-18a-3p hsa-let-7b-5p hsa-miR-23a-3p hsa-miR-4438 hsa-miR-6715b-5p hsa-miR-3667-3p hsa-miR-3691-3p hsa-miR-670-3p hsa-miR-3622a-5p hsa-miR-4269 hsa-miR-4297 hsa-miR-7151-3p hsa-miR-5581-5p hsa-miR-6886-3p hsa-miR-938 hsa-miR-6504-3p hsa-miR-1301-3p

microRNA set: TXNL4A
